Organism: Homo sapiens
Source: Harmonizome dataset TISSUES Text-mining Tissue Protein Expression Evidence Scores
Set type: tissue
Association: protein-tissue associations from automated text-mining of biomedical literature
Measurement: association by text-mining

Genes (55):
- KLK3 (kallikrein related peptidase 3)
- SEC62 (SEC62 preprotein translocation factor)
- CYS1 (cystin 1)
- MSH5 (mutS homolog 5)
- ALOX15B (arachidonate 15-lipoxygenase type B)
- CFTR (CF transmembrane conductance regulator)
- SCARF1 (scavenger receptor class F member 1)
- PAX8 (paired box 8)
- PAX2 (paired box 2)
- ADSL (adenylosuccinate lyase)
- DSP (desmoplakin)
- FZD2 (frizzled class receptor 2)
- METTL13 (methyltransferase 13, eEF1A N-terminus and K55)
- BOC (BOC cell adhesion associated, oncogene regulated)
- PRB3 (proline rich protein BstNI subfamily 3)
- GRIK4 (glutamate ionotropic receptor kainate type subunit 4)
- TFPI2 (tissue factor pathway inhibitor 2)
- BEST1 (bestrophin 1)
- PROK2 (prokineticin 2)
- TREH (trehalase)
- WNT2 (Wnt family member 2)
- MSMB (microseminoprotein beta)
- UBC (ubiquitin C)
- FZD1 (frizzled class receptor 1)
- RPS27A (ribosomal protein S27a)
- TMPRSS15 (transmembrane serine protease 15)
- TRPM8 (transient receptor potential cation channel subfamily M member 8)
- PTK7 (protein tyrosine kinase 7 (inactive))
- UBB (ubiquitin B)
- PKD1P6 (polycystin 1, transient receptor potential channel interacting pseudogene 6)
- KRT10 (keratin 10)
- NBPF10 (NBPF member 10)
- MUC6 (mucin 6, oligomeric mucus/gel-forming (gene/pseudogene))
- KRT7 (keratin 7)
- L1CAM (L1 cell adhesion molecule)
- CHGA (chromogranin A)
- ATF4 (activating transcription factor 4)
- F10 (coagulation factor X)
- ACP3 (acid phosphatase 3)
- TF (transferrin)
- PKD1 (polycystin 1, transient receptor potential channel interacting)
- ACHE (acetylcholinesterase (Yt blood group))
- NPS (neuropeptide S)
- AREG (amphiregulin)
- LYVE1 (lymphatic vessel endothelial hyaluronan receptor 1)
- SCGB1A1 (secretoglobin family 1A member 1)
- ENO2 (enolase 2)
- MLN (motilin)
- HSPA4 (heat shock protein family A (Hsp70) member 4)
- AR (androgen receptor)
- PGR (progesterone receptor)
- GLB1 (galactosidase beta 1)
- KRT14 (keratin 14)
- EZR (ezrin)
- EGFR (epidermal growth factor receptor)

Set: ejaculatory duct
Either of the paired ducts in the human male that are formed by the junction of the duct from the seminal vesicle with the vas deferens, pass through the prostate, and open into or close to the prostatic utricle. (BRENDA Tissue and Enzyme Source Ontology, BTO_0001580)
